MP_EMBRYONIC_LETHALITY_DURING_ORGANOGENESIS
Mus musculus, MSigDB 2026.2.Mm, Mammalian Phenotype Ontology

death anytime between embryo turning and the completion of organogenesis (Mus: E9-9.5 to less than E14)

Exact source: MP:0006207

Members (890):
2700049A03Rik Abcb10 Abi1 Acaca Acd Actb Acvr1 Acvr1b Acvr2a Acvrl1 Adam10 Adamts9 Adar Adgrg6 Adm Afdn Aff4 Aifm1 Aip Akap13 Akirin2 Alas2 Aldh1a2 Alg3 Ambra1
Amn Amot Angpt1 Angptl6 Ankrd11 Ankrd17 Anxa7 Ap1m1 Apc Apex1 Aph1a Apob Arap3 Arf4 Arglu1 Arhgef7 Arid1a Arid2 Arid3a Arid3b Arl13b Armh3 Arnt Arpc1a Arpc5
Arpp19 Ascl2 Atg13 Atp1b1 Atp2c1 Atp6v1h Atp7a Atrx Atxn2l Axin1 Axin2 B4galt5 B4gat1 Bag1 Baiap2 Bap1 Barx1 Bbs1 Bbs4 Bcar1 Bcas3 Bcl2l11 Bcl9l Bcor Bicral
Bltp2 Bmp10 Bmp4 Bmp8b Bmpr2 Bptf Braf Brap Brca1 Brca2 Brd1 Brd2 Brpf1 Bub1 C1galt1c1 C1qbp C2cd3 Cabin1 Cables2 Calcr Capns1 Carnmt1 Casc3 Casp8 Cbfb
Ccdc134 Ccm2 Ccn1 Ccnc Ccnf Cd2bp2 Cdc20 Cdh1 Cdh2 Cdh5 Cdk1 Cdnf Cenpa Cep120 Cep164 Cep20 Cep41 Cert1 Cflar Chd7 Chd8 Chm Chmp5 Chp1 Ciao3
Ciapin1 Cimap3 Cited2 Clspn Cluap1 Cnbp Cnnm2 Col1a1 Col5a1 Col5a2 Colgalt1 Commd1 Commd9 Cop1 Cops6 Coq7 Cox17 Cpap Cpox Crb2 Crebbp Creld1 Cripto Csde1 Csk
Csnk2a1 Ctcf Ctdnep1 Ctnnal1 Ctnnb1 Cubn Cul4b Cxadr Cycs Dab2 Dad1 Dap3 Dars1 Daxx Dbh Dcp1a Ddb1 Ddi2 Ddrgk1 Ddx11 Ddx42 Ddx6 Dennd1a Denr Dhodh
Diaph3 Dicer1 Disp1 Dlc1 Dll1 Dll4 Dlx3 Dnaaf2 Dnajb6 Dnm1l Dnmt3b Dot1l Dph1 Dph3 Dpm1 Dsg2 Dsp Dusp9 Dync2h1 Dync2i1 Dync2i2 Dyrk1a Dzip1 E2f3 Ebp
Ece1 Ecsit Efemp2 Efnb2 Egfr Egln1 Ehbp1 Ehmt1 Ehmt2 Eif3e Eif4g2 Elavl1 Elf3 Elf5 Eloa Elp1 Elp2 Emg1 Eng Enpp2 Ep300 Ep400 Epas1 Epb41l5 Epcam
Ephb4 Epor Erbb2 Erbb3 Erbb4 Ercc1 Ercc6l Erf Erg Ern1 Erp44 Espl1 Esrrb Ets2 Etv2 Etv6 Exoc3l4 Exoc4 F10 F2 F2r F3 F5 Fadd Fam210a
Fancl Fbn1 Fbxl5 Fbxw11 Fbxw7 Fbxw8 Fdft1 Fdx1 Fech Fen1 Fendrr Fgd5 Fgf13 Fgf16 Fgf8 Fgfr1 Fgfr2 Fhod3 Fitm2 Fkbp8 Fkrp Fktn Fli1 Flnb Flrt2
Flrt3 Flt1 Flt4 Flvcr1 Fn1 Fntb Folr1 Fosl1 Foxa2 Foxc2 Foxf1 Foxh1 Foxi3 Foxo1 Foxp4 Foxq1 Frs2 Ftl1 Furin Fzr1 G6pdx Gab1 Gabpb1 Gata1 Gata2
Gata3 Gata4 Gata6 Gatad2a Gch1 Gck Gcm1 Gcm2 Gcn1 Gdi2 Gfus Gjb2 Gjb3 Gjc1 Gli3 Glmn Glrx3 Gm42742 Gmeb2 Gna13 Gne Gng5 Got2 Gpr107 Gpr161
Gps2 Grb2 Grhl2 Grip1 Grk2 Gt(ROSA)26Sor Gtf2i Gtf2ird1 H2-Oa Hacd2 Hand1 Hand2 Has2 Hbs1l Hcn4 Hdac1 Hdac2 Hdac7 Heg1 Hes1 Hgs Hhex Hic1 Hif1a Hira
Hmgcl Hmgn1 Hnrnpu Hopx Hoxa13 Hsd17b2 Hsd17b7 Hsp90ab1 Hspb7 Hspd1 Hspg2 Htr2b Htt Hus1 Huwe1 Icmt Ift122 Ift140 Ift172 Ift46 Ift52 Ift57 Ift88 Ihh Ikbkb
Ikbkg Il11ra1 Ilk Immt Impa1 Inpp5e Inpp5k Insm1 Intu Ipmk Isl1 Itga4 Itga5 Itga7 Itgav Itgb1 Itgb8 Itpk1 Jag1 Jak2 Jarid2 Jph2 Jun Jup Kat2a
Kat7 Kcnh2 Kctd10 Kctd5 Kdm1a Kdm2a Kdm2b Kdm6a Kdm8 Kdr Kif20b Kif3a Kif3b Kif5b Kit Klf1 Klf2 Klf6 Kmt2a Kmt2b Kmt2d Kras Krit1 Krt8 L3mbtl2
Lamc1 Lamtor2 Lats2 Lbx1 Lcmt1 Ldha Lefty1 Lefty2 Lemd2 Lemd3 Letm1 Lhx1 Lias Lipt1 Lmbrd1 Lmo2 Lrp1 Lrpprc Lztfl1 Maf Magoh Map2k1 Map2k4 Map2k5 Map3k20
Map3k3 Map3k7 Map4k4 Mapk1 Mapk14 Mapk7 Mau2 Mb Mbd4 Mdfi Mdm4 Mecom Mecr Med1 Med12 Med16 Med23 Med24 Mef2c Meis1 Memo1 Men1 Mesp1 Mesp2 Met
Mfn1 Mfn2 Mgat1 Mib1 Mixl1 Mks1 Mlst8 Morc2a Mpc2 Mpi Mre11a Msgn1 Mterf3 Mthfd1 Mthfd1l Mtor Mttp Myc Mycn Myh6 Myh7 Myh9 Myl7 Myo18b Myocd
Naa10 Naca Ncf4 Nckap1 Ncoa6 Ncstn Ndufa5 Ndufb8 Nek7 Nelfb Nes Nf1 Nfe2l1 Nhlrc2 Nipbl Nkx2-5 Noa1 Nodal Notch1 Notch2 Npm1 Nr2c2 Nr2f2 Nr5a2 Nr6a1
Nrg1 Nrp1 Nsd1 Nsdhl Nsun3 Nubpl Numa1 Numb Nup133 Opa1 Osr1 Otulin Otx2 Ovol2 P3h2 P4ha1 Pabir1 Pak4 Palb2 Pard3 Parp2 Parva Patz1 Pax3 Paxip1
Pcbp2 Pcna Pdcd10 Pdcd2l Pdgfa Pdgfra Pdia3 Pdpk1 Pdpn Pdss2 Peg10 Peg3 Pgap2 Pgm1 Phactr4 Phf13 Phgdh Phox2b Piezo1 Pigl Pigq Pik3ca Pik3cb Pinlyp Pinx1
Pip4p1 Pip5k1c Pisd Pitrm1 Pitx1 Pitx2 Pkd1 Pkd2 Pkn2 Pkp2 Plcg1 Plod2 Plod3 Plpp3 Pmm2 Pnn Pnp Pnpla6 Pofut1 Pofut2 Poglut1 Pogz Pold1 Pole4 Polr2m
Pomt1 Pomt2 Pon3 Por Pou2f1 Ppard Pparg Ppox Ppp1r2 Ppp1r35 Ppp2ca Ppp3r1 Ppp4c Prdm1 Prdm6 Prickle1 Prkar1a Prkci Prkcsh Prkd1 Procr Ptbp1 Ptch1 Pten Ptk2
Ptpn11 Ptpn12 Ptpn23 Ptprb Ptprj Pxn Qki Qrich1 Rab1a Rab23 Rac1 Rad17 Rad51d Rad54l2 Rad9a Rad9b Raf1 Rapgef1 Rapgef2 Rasa1 Rasip1 Rb1 Rbl2 Rbm15 Rbm24
Rbms1 Rbpj Rdh10 Reck Rere Rest Rev3l Rfx3 Rhbdf1 Rheb Rictor Rif1 Rigi Rlim Rnaseh1 Rnaseh2c Rnf111 Rnf2 Rnf7 Rpl22l1 Rpl5 Rprd2 Rps24 Rraga Rrn3
Rspo3 Rtel1 Rttn Runx1 Ryr2 S1pr1 S1pr4 Safb Sall1 Sall4 Sart1 Scn5a Scrib Sec23a Sec24d Secisbp2 Sel1l Sema5a Senp2 Sephs1 Septin11 Septin9 Serpinh1 Set Setd1b
Setd2 Setd5 Sf1 Shc1 Shh Shox2 Sirt1 Slc20a1 Slc25a19 Slc25a32 Slc25a37 Slc2a1 Slc30a1 Slc30a9 Slc31a1 Slc34a2 Slc39a4 Slc8a1 Smad1 Smad2 Smad5 Smarca4 Smarcd3 Smc6 Smchd1
Smg1 Smim26 Smn1 Smo Smyd1 Snx13 Socs3 Sos1 Sox17 Sox7 Sox9 Sp1 Sp2 Spint1 Spint2 Sptan1 Spty2d1 Sqle Srd5a3 Srebf1 Srf Ssbp3 Stag1 Stil Stip1
Stk11 Stk35 Strap Stt3b Sufu Sulf2 Sumo2 Supv3l1 Surf1 Suz12 Syna T Tab2 Tacc3 Taf4 Tal1 Tax1bp1 Tbp Tbx2 Tbx20 Tbx3 Tbx4 Tbx5 Tbx6 Tcf7l1
Tctn3 Tdg Tead1 Tecr Tedc2 Tek Telo2 Tenm4 Tet1 Tfam Tfap2a Tfap2c Tfdp1 Tfpi Tgds Tgfb1 Tgfbr1 Tgfbr2 Tgif1 Th Thbd Thoc6 Tie1 Tjp1 Tln1
Tmed2 Tmem100 Tmem14c Tmem70 Tmod1 Tmsb4x Tnnt2 Tnrc6a Toe1 Tonsl Tpm1 Tra2b Traf7 Trim28 Trim71 Trip12 Trp53 Trpm6 Trub2 Tsc1 Tsc2 Ttbk2 Ttn Txn2 Txnrd1
Txnrd2 Uba5 Ubb Ubc Ube2n Ubp1 Ubr4 Ubr5 Ufl1 Uhrf1 Unc5b Urm1 Usb1 Usp22 Vcam1 Vcan Vcl Vdac1 Vegfa Vhl Virma Vps26a Vps33b Vps4b Vps54
Vrtn Wasf2 Wasl Wdr1 Wdr19 Wdr35 Wdr4 Wdr48 Wdr83 Wls Wnk1 Wnt11 Wnt3 Wnt3a Wrap53 Wt1 Xbp1 Xiap Xist Xpa Xpo7 Xrcc2 Xrcc3 Xrn1 Yap1
Yme1l1 Ythdc1 Ywhaq Zeb2 Zfp110 Zfp148 Zfp36l1 Zfp553 Zfp949 Zfpm1 Zfpm2 Zfx Zic2 Zmiz1 Zmym2
